Organism: Homo sapiens
Source: Harmonizome dataset PFOCR Pathway Figure Associations 2024
Set type: pathway
Association: protein-pathway associations extracted from figures in published literature
Measurement: association by literature curation

Genes (10):
BCR, CD79B, FYN, CD79A, FOXP1, SYK, LYN, PLCG2, BLNK, CD22

Gene set: PMC10887358__F2
Signaling pathways of B cell receptor (BCR) (Pathway Figure Optical Character Recognition, )
Study: PMC10887358
Link: https://pfocr.wikipathways.org/figures/PMC10887358__F2.html
